# copper chaperone activity

Organism: Bos taurus
Source: Gene Ontology annotations
Aspect: molecular function
Evidence codes: IBA biological aspect of ancestor; IEA electronic annotation; ISS sequence or structural similarity

Directly binding to and delivering copper ions to a target protein.

Genes annotated directly (4):
- ATOX1 (antioxidant 1 copper chaperone): enables, IBA
- COX11 (cytochrome c oxidase copper chaperone COX11): enables, ISS
- COX17 (cytochrome c oxidase copper chaperone COX17): enables, IEA
- SCO2 (synthesis of cytochrome C oxidase 2): enables, IEA

Further genes annotated to more specific terms (3):
PARK7, CCS, ATP7A

Identifier: GO:0016531
Synonyms: copper carrier activity
Parent terms: is a metallochaperone activity
Child terms with annotated genes: superoxide dismutase copper chaperone activity (3)
